microRNA set: Cyp4x1
Species: Mus musculus
Database: miEAA, miRTarBase mature

microRNAs (1):
mmu-miR-301b-3p
